# rgs10

Organism: Homo sapiens
Source: Harmonizome dataset GeneRIF Biological Term Annotations
Set type: biological term
Association: gene-biological term associations from literature-supported statements describing functions of genes
Measurement: association by literature curation

regulator of G-protein signaling 10. Regulator of G protein signaling (RGS) family members are regulatory molecules that act as GTPase activating proteins (GAPs) for G alpha subunits of heterotrimeric G proteins. RGS proteins are able to deactivate G protein subunits of the Gi alpha, Go alpha and Gq alpha subtypes. They drive G proteins into their inactive GDP-bound forms. Regulator of G protein signaling 10 belongs to this family. All RGS proteins share a conserved 120-amino acid sequence termed the RGS domain. This protein associates specifically with the activated forms of the two related G-protein subunits, G-alphai3 and G-alphaz but fails to interact with the structurally and functionally distinct G-alpha subunits. Regulator of G protein signaling 10 protein is localized in the nucleus. Two transcript variants encoding different isoforms have been found for this gene. [provided by RefSeq, Jul 2008] (NCBI Entrez Gene Database, 6001)

Genes (6):
HDAC1 RGS17 RGS10 DNMT1 RGS4 GNAI3
